Disease: Acute Chest Syndrome
Species: Homo sapiens
Database: DisGeNET, all sources
UMLS: C0742343
Class: Disease or Syndrome

Score 0.1 to 0.3 (10):
CAD, CRP, CYP2C19, ACE, IL1B, IL6, NOS3, SERPINA5, P2RY12, PCSK9

Score below 0.1, mostly text-mined (395):
PLA2G7, GDF15, CXCL8, IL10, MMP9, MPO, LPA, TLR4, TNF, TNNI3, FOXP3, MIR499A, IL1A, IL1RN, ABCB1, PON1, ALB, VPS51, CD40, EDN1, F3, IL18, SERPINE1, PLCB4, CCL2,
TGFB1, VWF, FSD1, FSD1L, APOB, BDNF, CD40LG, CETP, CYP3A4, LDLR, PAPPA, CCL5, SELE, VASP, VEGFA, ADIPOQ, PLA2G15, ACSS2, ACCS, MIR146A, MIR21, ADRB2, CD14, CST3, F10,
GNAI3, HLA-DRB1, ICAM1, IL2, IL17A, CIITA, MMP1, MMP2, NFKB1, OLR1, PTX3, REN, CXCL12, TLR2, SIRT1, IL17D, MYDGF, IL27, MIR122, MIR208B, ABO, AGT, ALDH2, ALOX5AP, APOA1,
APOE, AVP, BSG, CD28, CHI3L1, CX3CR1, FCGR3A, FCGR3B, NR3C1, GSTM1, IFNG, CCN1, INSRR, IRF1, ITGA2B, JAK2, LGALS3, MMP3, MSR1, NOS1, PCYT1A, PLA2G2A, PLXNA2, POMC, PPARA,
PPARG, PTH, PTGS1, PTGS2, RNH1, S100A9, S100A12, CX3CL1, SELL, SELP, SELPLG, SLC6A4, SPP1, ST2, TTR, TNFSF4, SELENBP1, PPIG, LIPG, SMUG1, MTHFD1L, IL37, HDL3, NLRP3, BPIFA4P,
PEAR1, ENHO, MIR126, MIR134, MIR223, CERNA3, ACACA, ACACB, ADRB1, AGER, AGTR1, ALCAM, ALOX5, ANGPT2, ANXA1, FAS, ARG1, ARSA, AZU1, BCL2, OPN1SW, BMP4, CASP1, CASP9, MS4A1,
CD80, CD36, CD44, CKM, CCR5, COL3A1, CPB2, CRYGC, CSF3, CSHL1, CYBA, CYP1A1, CYP2D6, CYP3A5, DLX5, DLX6, EDNRA, EGF, EGFR, SLC29A1, EPHX2, EPO, FABP4, FABP3, FASN,
FBN1, FGB, G6PD, GABPA, LRRC32, GAS6, GCG, GCK, CBLIF, GJA4, GLI3, GLP1R, GP1BA, GPT, GSTT1, HBA1, HBA2, HGF, HLA-A, HLA-B, HLA-C, HMOX1, HPX, HSPA1A, HSPA4,
HSPD1, HTR2A, IGFBP4, RBPJ, IL2RA, IL4, IL6R, IL13, IL15, TNFRSF9, IRF5, IRS1, ISG20, JUP, KDR, KLK1, L1CAM, LASP1, LCAT, LCN2, LEP, LEPR, LGALS3BP, LIPA, FADS1,
LPL, LRP2, SMAD3, MAZ, MGP, MIF, MMP8, MT-CO1, MT-CO2, MTHFR, MVD, NBL1, NDUFC2, NF2, NFE2L2, NFIC, NOS2, NPPB, NPR3, NRDC, OGG1, TNFRSF11B, P2RY1, PECAM1, SERPINF1,
PF4, ATP8B1, SERPINA1, PLA2G1B, PLA2G4A, PLAT, POR, PPIA, PRKAR1A, PRKAR1B, MAPK8, MOK, RELA, S100A8, CCL19, CCL21, SHBG, SLC5A2, STAT3, STAT5A, STAT5B, SULT1A1, ABCC8, HNF1A, TCF21,
TFF3, TFPI, TGFB2, TGFB3, THBD, THBS1, THPO, TIMP2, TNNT2, TP53, CRISP2, TRI-AAT9-1, TNFRSF4, TYR, UCP1, UCP2, VCAM1, BEST1, XRCC3, CUBN, FGF23, PLA2G6, TNFSF11, SOCS1, HYAL2,
GALNT4, APLN, ADAMTS4, ABCG1, HDAC9, RAPGEF5, BMS1, CCS, KLF2, CARM1, HCP5, FSTL1, ADAMTS7, IRAK3, MRAS, MMRN1, ACSL6, TRS-AGA2-3, ANGPTL2, PADI4, KCNE5, SMPX, POU2F3, PTPN22, GREM1,
FOXD3, TBX21, POLR1H, HSPA14, UBAP1, GDE1, ACSL5, TERF2IP, KRT20, DGCR8, CCHCR1, FEV, ELOVL2, CHDH, VNN3P, JPH3, HAMP, CXCL16, ACE2, VSIR, SLC39A8, MARCHF7, FTO, DHX40, EHMT1,
ZC3H12A, RNF39, ADAMTS10, SPZ1, ABCC11, IL33, DNER, MARCHF9, RBM45, PLB1, MARCHF10, CRYGEP, PRSS55, COPD, OR10A4, NANOS1, NANOS3, MIRLET7I, MIR140, MIR145, MIR150, MIR155, MIR15A, MIR183, MIR185,
MIR186, MIR20A, MIR210, MIR221, MIR224, MIR29A, MIR29B1, MIR29B2, MIR30D, MIR320A, MIR34A, MIR330, MIR502, MIR486-1, MIR605, MIR660, ZGLP1, MIR3149, EMSLR, MTCO2P12
